# regulation of pseudopodium assembly

Organism: Homo sapiens
Source: Harmonizome dataset GO Biological Process Annotations 2023
Set type: biological process
Association: gene-biological process associations from curated gene annotations
Measurement: association by literature curation

Any process that modulates the frequency, rate or extent of the assembly of pseudopodia. (Gene Ontology, GO_0031272)

Genes (12):
- APC (APC regulator of Wnt signaling pathway)
- C15orf62 (chromosome 15 open reading frame 62)
- CCL21 (C-C motif chemokine ligand 21)
- CCR7 (C-C motif chemokine receptor 7)
- CDC42 (cell division cycle 42)
- CDC42EP1 (CDC42 effector protein 1)
- CDC42EP2 (CDC42 effector protein 2)
- CDC42EP3 (CDC42 effector protein 3)
- CDC42EP4 (CDC42 effector protein 4)
- CDC42EP5 (CDC42 effector protein 5)
- F2RL1 (F2R like trypsin receptor 1)
- WASHC1 (WASH complex subunit 1)

Link: http://amigo.geneontology.org/amigo/term/GO_0031272
